Organism: Homo sapiens
Source: Harmonizome dataset Achilles Cell Line Gene Essentiality Profiles
Set type: cell line
Association: gene-cell line associations by sensitivity of cell line to gene knockdown
Measurement: relative cell proliferation

Increased fitness (254):
RPS14, SKA2, TAF2, TMED7, PSMC3, MMP26, ACO2, EEF2, TSPAN17, PSMB3, ARCN1, C1orf87, RPL34, SLC35B1, SRRT, LYRM7, XPNPEP3, NACA2, POLR1B, ABCD3, MADD, SMAD2, L3MBTL1, RPA3, PSMD1,
UBAP2, ARAP1, TXNL4A, IL2RA, CHN2, SIX6, NUP93, RBM22, PSMD3, PAFAH1B1, STAMBPL1, TCF7, CKLF-CMTM1, ABCC3, POLR2E, MMP13, ADCY7, RRAGC, EFTUD2, ADK, COPS2, RBM8A, ARSA, RPL5, RPL23A,
TMPRSS13, EML2, MERTK, PSMB2, SCN1B, GADD45G, RANBP2, MTMR12, ZBTB24, PHB2, CDH20, BPNT2, IL9R, ZBTB17, PDLIM5, GLYCTK, CASP8, PRPF38B, SUMO2, VPS28, EIF3G, ZCCHC9, HIF1A, CIB4, ATP2A2,
ECEL1, HNRNPL, DMBT1, GNG7, DNAJC8, TAS2R60, APBB3, LSM4, PSMD12, WWTR1, THRAP3, QRFPR, SSBP2, ABHD10, FBH1, PFN1, ESM1, NINJ1, PRB4, ATP11A, CYP2A13, AP1S2, PDAP1, HUWE1, INTS3,
SLC30A8, SF3A1, RPL31, PIK3CD, FBXL19, LSM2, SRCAP, MCM5, LARS1, PRPF31, TSTD2, JUP, OR5AU1, RHOG, SOS1, SPTBN4, CD3G, CARS1, H2AC13, MDK, SLC2A5, SEPTIN3, ABCC13, CCT6A, PSMB6,
HMGCS2, AHCY, PLA2G6, SMARCA5, ZZEF1, OR8S1, PSMD8, RBM10, PSMA2, AJAP1, MDM2, RAB23, PCDHGA11, SFPQ, ALDH1B1, CST3, PHF5A, COPZ1, LOC441528, OR8A1, LCK, ESPL1, SP4, RPS8, PLRG1,
GDPD2, RUVBL2, ECI2, CTNNBL1, EIF2B1, APOH, HNRNPK, GSTP1, USP39, LSM6, NOP16, TRIM6, AQR, CCT5, EIF3E, SLC35A4, CYP51A1, KRT17, BLOC1S1, GLYR1, PRR15L, KRR1, KCNJ11, PCDHGA5, TMX3,
ZNF800, LAMP1, TUBGCP3, SOX7, PDE4DIP, ZNF174, ERCC8, TP53RK, SHOX2, SNRNP200, CSE1L, NPTXR, GNA14, POLA1, ISY1, SGIP1, SUPT6H, PSMD11, SORBS1, ZNF496, RASL10B, SNRNP70, SCO2, NME4, MAD2L1,
PYROXD1, ISY1-RAB43, RPSA, ROBO3, PAQR5, RPAP1, HAL, NPC1, MPL, NUP205, NUMBL, ZNF382, MUL1, ENPP2, RPS3A, HSPE1-MOB4, SEMA6D, ZNF345, HNRNPAB, COPE, CPA6, NUP214, NUTF2, IL4R, PVR,
RIT1, EIF3I, ANKFY1, FBXW11, COPA, NUP58, SF3B3, NAA10, L3MBTL4, THAP12, GALNS, PI4KAP1, SLC36A2, ADAM28, SLC15A4, ZNF563, MAP2K4, SLC26A9, CIC, OR2L13, TSLP, NIN, PFN4, SLC2A3, CELA2B,
PLAGL2, PPP1R10, SETBP1, FADS6

Decreased fitness (176):
IRF9, FBXO9, HTR4, EPAS1, CHGA, FOXE3, SYCP2L, ESX1, ZSCAN5A, POU2F3, ADPRH, SSX6P, TRIP4, ZNF239, ASRGL1, TIAM1, IPMK, CADM3, MBD3, SLC9A2, MAN2A2, TRPC4, HPR, CLK2, TAF1A,
EIF2AK2, CITED4, IL25, PDF, TNP1, MEF2C, UGT2B17, OR10A2, B3GNT5, ADAMTS10, TGFBR3, SSX7, HLA-DRB4, HCN1, KCNE2, CDCA8, IL18R1, YES1, PRPSAP1, PLK2, EAF2, CDA, CABP1, WDSUB1, B4GALNT4,
NUDT13, OCM, RNF168, TNFSF11, ABCC8, VEZF1, H1-8, HSPA2, DPP6, H2AC12, TRUB2, MYO3A, GLP1R, TRPC7, ZSCAN4, H2AJ, ZNF566, NFX1, ST3GAL5, DDR2, MMD2, RAC3, CDK19, EPB41L1, CASR,
NOD2, NECTIN4, MOB3A, CEPT1, ADRB2, HRAS, GVINP1, CD46, FAM131B, GDF2, H3C10, EID2, TMPRSS5, PIK3CG, PDIA6, RASGEF1C, BNC2, CHML, ECE1, NTAN1, ALDH7A1, ANXA8, PLK3, HHEX, PRKG2,
KRT6B, HMGCS1, CACNA2D1, CXCR1, NR6A1, POC1B-GALNT4, CDC25B, DTX1, SLC6A10P, LOC286297, TAF1B, SLC7A10, MAP3K15, DECR1, AKR1E2, JAK3, FREM1, ARID3A, NEUROD4, CLASRP, GFUS, UGT2B15, TAS2R45, ORM1, COXFA4L2,
PDE6D, AFP, SLC25A18, MAP3K12, XYLB, LOC100653162, H3C7, PPARG, SLC6A18, ZNF665, DLK2, CALCR, MAP7D1, GLUD1, INPP4B, CABLES1, DUSP18, ADCYAP1R1, HBD, PRKD1, SIRT4, PPM1M, DHFR, TMED10, UBE2G1,
LOXL4, CYP1A2, KCNE1, PTGR3, ADAMTS6, TRAF1, TUBA3C, PPIA, FOXD3, FLT1, BMPR2, ABHD2, ELMO3, ZNF107, H2BC13, GK, SLC35B4, MAFF, RAB35, A2ML1, PRKY, SP5, TWF2, IFNK, NEK11,
GIMAP4

Gene list: SF295
